# MP_INCREASED_EPIDIDYMIS_WEIGHT

Organism: Mus musculus
Source: MSigDB 2026.2.Mm, Mammalian Phenotype Ontology

increase in the average weight of the elongated structure connected to the posterior surface of the testis that transports, stores, and matures spermatozoa between testis and vas deferens

Members (9):
Chst8 Cxcr2 Foxi1 Gkap1 Hexb Ids Lhcgr Nr0b2 Slc22a5

Exact source: MP:0004928
